TEC (Homo sapiens): relations recorded in curated interaction databases

TEC interacts with ADAM15 (IntAct) [PMID 25825872]; ADAM19 (IntAct) [PMID 25825872]; ADAM8 (IntAct) [PMID 25825872]; ADAM9 (IntAct) [PMID 25825872]; AFG3L2 (BioGRID) [PMID 36736316]; ANKRD54 (IntAct/BioGRID) [PMID 32707033, 36736316]; ARHGEF12 (BioGRID) [PMID 12515866]; ASAP1 (IntAct) [PMID 16636290]; BMX (HPRD) [PMID 12573241]; BTK (HPRD) [PMID 12445832]; CNN3 (IntAct/BioGRID) [PMID 32707033]; CTNND1 (BioGRID) [PMID 36736316]; CYFIP1 (BioGRID) [PMID 36736316]; CYFIP2 (BioGRID) [PMID 36736316]; DOK1 (BioGRID/HPRD) [PMID 10823839, 11071635, 11825908]; EGFR (BioGRID) [PMID 22973453]; EPOR (HPRD) [PMID 7651724]; ERBB2 (IntAct/BioGRID) [PMID 16273093]; ERBB3 (BioGRID) [PMID 22973453]; ERBB4 (BioGRID) [PMID 22973453]; FASLG (IntAct/BioGRID) [PMID 19807924]; FBXO7 (BioGRID) [PMID 27503909]; FRK (IntAct/BioGRID) [PMID 32707033]; FZR1 (BioGRID) [PMID 33306668]; GAB1 (IntAct/BioGRID) [PMID 24728074].
TEC interacts with GNA12 (BioGRID/HPRD) [PMID 12515866]; GRB2 (IntAct/BioGRID) [PMID 21706016]; H1-0 (IntAct/BioGRID) [PMID 30021884]; HMGCS1 (BioGRID) [PMID 19953087]; HSPA9 (BioGRID) [PMID 36736316]; IGSF9B (BioGRID) [PMID 36736316]; IKBKG (IntAct/BioGRID) [PMID 20098747]; IL3RA (HPRD) [PMID 7651724]; JAK1 (BioGRID/HPRD) [PMID 9178903]; JAK2 (BioGRID/HPRD) [PMID 9178903, 9473212]; KCMF1 (IntAct/BioGRID) [PMID 32707033]; KIT (IntAct/BioGRID/HPRD) [PMID 7526158, 11071635, 11825908, 24728074]; KMT2A (BioGRID) [PMID 36736316]; LAMTOR3 (BioGRID) [PMID 36736316]; LRRK1 (BioGRID) [PMID 29513927]; LTV1 (IntAct/BioGRID) [PMID 32707033]; LYN (BioGRID/HPRD) [PMID 8621063, 11071635]; MAP1B (IntAct/BioGRID) [PMID 32707033]; MAPK1IP1L (IntAct/BioGRID) [PMID 32707033]; MED28 (IntAct/BioGRID) [PMID 16964398]; MET (IntAct/BioGRID) [PMID 24728074]; MSI2 (BioGRID) [PMID 36736316]; NUP214 (IntAct/BioGRID) [PMID 32707033]; PEX2 (BioGRID) [PMID 36736316]; PIK3R1 (HPRD) [PMID 9178903].
TEC interacts with PIK3R2 (BioGRID) [PMID 9178903]; PIK3R3 (HPRD) [PMID 9178903]; PIP4K2A (HPRD) [PMID 14614854]; PIP5K1A (HPRD) [PMID 14614854]; PLCG1 (HPRD) [PMID 10823839]; PLCG2 (HPRD) [PMID 15184383]; PLK4 (HPRD) [PMID 11489907]; POLR1A (BioGRID) [PMID 36736316]; PRLR (BioGRID/HPRD) [PMID 11328862]; PRRG4 (IntAct/BioGRID) [PMID 23873930]; PTPN12 (IntAct) [PMID 19167335]; PTPN18 (HPRD) [PMID 14679216]; PTPN21 (HPRD) [PMID 11013262]; PTPRB (IntAct) [PMID 19167335]; PTPRC (IntAct) [PMID 19167335]; PTPRG (IntAct) [PMID 19167335]; PTPRJ (IntAct) [PMID 19167335]; PTPRK (IntAct) [PMID 19167335]; PTPRO (IntAct) [PMID 19167335]; PXN (BioGRID) [PMID 36736316]; RBM34 (IntAct/BioGRID) [PMID 32707033]; RPE (BioGRID) [PMID 26344197]; SEC13 (IntAct/BioGRID) [PMID 32707033]; SEC16A (IntAct/BioGRID) [PMID 32707033]; SHC1 (BioGRID/HPRD) [PMID 11825908, 19380743].
TEC interacts with SNX9 (BioGRID) [PMID 36736316]; SOCS1 (BioGRID/HPRD) [PMID 9341160, 29991678]; SORT1 (IntAct/BioGRID) [PMID 26496610]; SPR (BioGRID) [PMID 36736316]; STAP1 (HPRD) [PMID 10518561]; TP53 (HPRD) [PMID 15355990]; TP53BP1 (IntAct/BioGRID) [PMID 32707033]; UBAP2L (IntAct/BioGRID) [PMID 32707033]; UBE2M (IntAct/BioGRID) [PMID 32707033]; VAV1 (BioGRID/HPRD) [PMID 7651724, 11328862]; WAS (IntAct/BioGRID/HPRD) [PMID 8892607].